conceptus
Mus musculus, Alliance of Genome Resources curated wild-type expression

Identifier: EMAPA:36040
Parent terms: part of mouse
Child terms with annotated genes: embryo (15723); extraembryonic component (2118); primitive endoderm (224); polar body (19); blastocyst (1798); early conceptus (3685); primordial germ cell (75)
Aspect: anatomical structure
Further genes annotated only to more specific terms: 15529

Genes expressed here (281):
- 4933427D14Rik: (TS09, knock-in reporter); (TS11, knock-in reporter); 2 more
- Actr8: (TS11, knock-in reporter); (TS13, knock-in reporter)
- Adm: (TS13, RT-PCR) PMID:18583422; (TS15, RT-PCR) PMID:18583422; 1 more
- Aktip: (TS18, northern) PMID:9383278; (TS21, northern) PMID:9383278; 7 more
- Ap2s1 (adaptor-related protein complex 2, sigma 1 subunit): (TS11, RT-PCR); (TS13, RT-PCR); 1 more
- Apob: (TS11, RT-PCR) PMID:10553000; (TS11, RNase protection) PMID:10553000
- Apom: (TS11, northern) PMID:15147633; (TS13, northern) PMID:15147633; 1 more
- Ascl2: (TS11, RT-PCR) PMID:9584186; (TS13, RT-PCR) PMID:9584186; 2 more
- Aurka (aurora kinase A): (TS04, RT-PCR) PMID:18801727
- Azin2: (TS11, RT-PCR) PMID:18583422; (TS15, RT-PCR) PMID:18583422; 1 more
- B4gat1: (TS13, knock-in reporter); (TS11, knock-in reporter); 3 more
- Bambi: (TS04, RT-PCR) PMID:11165491
- Bax (BCL2-associated X protein): (TS13, northern) PMID:10921903
- Bco1: (TS15, RT-PCR) PMID:21285397; (TS09, RT-PCR) PMID:21285397; 2 more
- Bco2 (beta-carotene oxygenase 2): (TS15, RT-PCR) PMID:21285397; (TS11, RT-PCR) PMID:21285397; 2 more
- Bcs1l (BCS1 homolog, ubiquinol-cytochrome c reductase complex chaperone): (TS13, knock-in reporter); (TS09, RT-PCR); 4 more
- Bmp4: (TS04, RT-PCR) PMID:11165491
- Bmpr1a (bone morphogenetic protein receptor, type 1A): (TS11, RNA in situ) PMID:14633973
- Borcs6: (TS11, knock-in reporter); (TS09, knock-in reporter); 1 more
- Cab39: (TS15, northern) PMID:8418809; (TS07, northern) PMID:8418809; 1 more
- Calu: (TS11, northern) PMID:14980715; (TS13, northern) PMID:14980715; 1 more
- Casc3: (TS09, knock-in reporter); (TS13, RT-PCR); 4 more
- Cask (calcium/calmodulin dependent serine protein kinase): (TS04, RT-PCR) PMID:23233200
- Casp3: (TS10, immunohistochemistry) PMID:28839193
- Cd81: (TS09, RT-PCR) PMID:9584186
- Cdc25c: (TS11, immunohistochemistry) PMID:32376682; (TS07, immunohistochemistry) PMID:32376682
- Cdh1: (TS09, immunohistochemistry) PMID:37940010; (TS07, immunohistochemistry) PMID:38113263; 6 more
- Cdkn1a: (TS13, northern) PMID:10921903
- Cdkn1c: (TS09, RT-PCR) PMID:9584186; (TS04, RT-PCR) PMID:15516932
- Ceacam10: (TS11, northern) PMID:15901639; (TS15, northern) PMID:15901639; 3 more
- Cenpo: (TS09, RT-PCR); (TS13, knock-in reporter); 3 more
- Chd8: (TS12, RNA in situ) PMID:15367660
- Chrd: (TS11, RT-PCR) PMID:11784076
- Clpx: (TS11, knock-in reporter); (TS13, knock-in reporter); 1 more
- Cmtr1: (TS09, RNA in situ) PMID:40902840; (TS11, RNA in situ) PMID:40902840; 1 more
- Commd7: (TS11, northern) PMID:12801642; (TS07, northern) PMID:12801642; 3 more
- Csrp2: (TS11, northern) PMID:8626582; (TS15, northern) PMID:8626582; 2 more
- Ctnnb1: (TS05, immunohistochemistry) PMID:37419903; (TS04, immunohistochemistry) PMID:37419903; 1 more
- Cux1: (TS09, northern) PMID:7910552; (TS11, northern) PMID:7910552; 1 more
- Dact1: (TS11, northern) PMID:16881060; (TS15, northern) PMID:16881060; 1 more
- Dact2: (TS15, northern) PMID:16881060; (TS13, northern) PMID:16881060; 1 more
- Dact3: (TS11, northern) PMID:16881060; (TS13, northern) PMID:16881060; 1 more
- Dbr1: (TS13, knock-in reporter); (TS11, knock-in reporter); 1 more
- Dlx5: (TS11, RNA in situ) PMID:9763476
- Dnmt3b: (TS11, northern) PMID:12801642; (TS09, northern) PMID:12801642; 3 more
- Dock7: (TS04, RT-PCR) PMID:23233200
- Dolk: (TS09, RT-PCR); (TS11, RT-PCR); 1 more
- Dppa3 (developmental pluripotency-associated 3): (TS12, immunohistochemistry) PMID:22019303
- Elavl4: (TS25, immunohistochemistry)
- Elk3: (TS12, northern) PMID:8892757; (TS16, northern) PMID:8892757
- Elof1 (ELF1 homolog, elongation factor 1): (TS11, knock-in reporter); (TS09, knock-in reporter); 1 more
- Eomes: (TS07, immunohistochemistry) PMID:36989113; (TS08, immunohistochemistry) PMID:36989113; 1 more
- Esrp1: (TS04, RT-PCR) PMID:23233200
- Esrp2 (epithelial splicing regulatory protein 2): (TS04, RT-PCR) PMID:23233200
- Esrrb: (TS13, RT-PCR) PMID:9502734
- Ets1: (TS19, northern) PMID:7689222; (TS17, northern) PMID:7689222; 3 more
- Ets2: (TS11, northern) PMID:7689222; (TS13, northern) PMID:7689222; 3 more
- Etv2: (TS11, RNA in situ) PMID:33420489; (TS10, RNA in situ) PMID:33420489
- Exoc4: (TS11, RT-PCR) PMID:9441674
- Exosc1: (TS11, immunohistochemistry); (TS11, immunohistochemistry) PMID:37940010; 3 more
- Ezr: (TS07, western) PMID:15797715; (TS10, western) PMID:15797715; 4 more
- Fasl: (TS08, western) PMID:9126971; (TS12, western) PMID:9126971
- Fastkd5: (TS11, knock-in reporter); (TS13, RT-PCR); 3 more
- Fgfr1: (TS11, RT-PCR) PMID:21479780
- Gata1: (TS09, RT-PCR) PMID:10529424; (TS13, western) PMID:8524811
- Gata4: (TS13, RT-PCR) PMID:9502734
- Gatm: (TS15, northern) PMID:12671064; (TS25, northern) PMID:12671064; 2 more
- Gjb3: (TS13, RT-PCR) PMID:9502734
- Gp5: (TS17, immunohistochemistry) PMID:25995324
- Hand1: (TS15, RT-PCR) PMID:18583422; (TS13, RT-PCR) PMID:18583422; 2 more
- Hap1: (TS13, RT-PCR) PMID:9502734
- Hdac1: (TS11, immunohistochemistry) PMID:12032080
- Hesx1: (TS13, northern) PMID:8565852; (TS13, RT-PCR) PMID:9502734
- Hip1 (huntingtin interacting protein 1): (TS13, RT-PCR) PMID:9502734
- Hlcs: (TS13, RT-PCR); (TS11, RT-PCR); 1 more
- Hnf1a: (TS13, RT-PCR) PMID:9502734; (TS15, RNase protection) PMID:1673925
- Hnf1b: (TS09, RNase protection) PMID:1673925; (TS07, knock-in reporter) PMID:10518496; 5 more
- Hnf4a: (TS13, RT-PCR) PMID:9502734
- Hoxa1 (homeobox A1): (TS11, northern) PMID:1693558
- Hsd3b6: (TS15, RT-PCR) PMID:9075693; (TS10, RT-PCR) PMID:9075693
- Htt: (TS13, RT-PCR) PMID:9502734
- Hus1: (TS13, northern) PMID:10921903
- Igf1: (TS13, RT-PCR) PMID:18583422; (TS15, RT-PCR) PMID:18583422; 1 more
- Igf1r: (TS15, RT-PCR) PMID:18583422; (TS13, RT-PCR) PMID:18583422; 1 more
- Igf2 (insulin-like growth factor 2): (TS11, RT-PCR) PMID:18583422; (TS13, RT-PCR) PMID:18583422; 1 more
- Ihh: (TS13, RT-PCR) PMID:9502734
- Il1rl1 (interleukin 1 receptor-like 1): (TS15, RNase protection) PMID:8131748; (TS17, RNase protection) PMID:8131748
- Inha: (TS13, RT-PCR) PMID:17071781; (TS17, RT-PCR) PMID:17071781; 2 more
- Inhba: (TS09, immunohistochemistry) PMID:17071781; (TS07, immunohistochemistry) PMID:17071781; 4 more
- Inhbb: (TS09, RT-PCR) PMID:17071781; (TS13, RT-PCR) PMID:17071781; 3 more
- Invs: (TS10, northern) PMID:12386294
- Ipo11: (TS11, knock-in reporter); (TS13, knock-in reporter); 1 more
- Isca1: (TS11, knock-in reporter); (TS13, knock-in reporter); 3 more
- Itga2b: (TS17, immunohistochemistry) PMID:25995324
- Itgb1: (TS06, immunohistochemistry) PMID:36989113; (TS08, immunohistochemistry) PMID:36989113; 2 more
- Kcnq1: (TS09, RT-PCR) PMID:9584186; (TS04, RT-PCR) PMID:15516932
- Kcnq1ot1: (TS04, RT-PCR) PMID:15516932
- Kdg4: (TS09, RT-PCR) PMID:32987154
- Kdm5b: (TS10, RNA in situ) PMID:26494787
- Kdr: (TS11, knock-in reporter) PMID:33420489; (TS09, RT-PCR) PMID:10529424; 2 more
- Khdc1a: (TS07, RT-PCR) PMID:20668163
- Khdc1b: (TS07, RT-PCR) PMID:20668163
- Kit: (TS15, northern) PMID:1713863
- Klf4: (TS13, northern) PMID:12845703; (TS07, northern) PMID:12845703; 3 more
- Krt19: (TS13, RNase protection) PMID:2483396
- Lactb: (TS09, RT-PCR) PMID:32987154
- Lgals1: (TS13, RT-PCR) PMID:9502734
- Lhx1: (TS11, knock-in reporter) PMID:26494787
- Lrat: (TS22, RT-PCR) PMID:18093970; (TS17, RT-PCR) PMID:18093970; 1 more
- Lrfn1: (TS08, northern) PMID:16828986
- Lrfn3: (TS08, northern) PMID:16828986; (TS15, northern) PMID:16828986; 3 more
- Lrfn4: (TS15, northern) PMID:16828986; (TS13, northern) PMID:16828986; 3 more
- Maff: (TS09, knock-in reporter) PMID:10409670
- Maged1: (TS08, RT-PCR) PMID:12204258; (TS10, immunohistochemistry) PMID:12204258; 2 more
- Mars2: (TS13, RT-PCR); (TS09, RT-PCR); 3 more
- Mbnl1: (TS13, northern) PMID:12915312; (TS11, northern) PMID:12915312; 1 more
- Mbnl2: (TS15, northern) PMID:12915312; (TS11, northern) PMID:12915312; 1 more
- Mbnl3: (TS13, northern) PMID:12915312; (TS15, northern) PMID:12915312; 1 more
- Mcrs1: (TS11, knock-in reporter); (TS13, knock-in reporter)
- Mdm2: (TS13, northern) PMID:10921903
- Meg3: (TS19, RT-PCR) PMID:12682775
- Mettl3 (methyltransferase 3, N6-adenosine-methyltransferase complex catalytic subunit): (TS04, immunohistochemistry) PMID:37696947
- Mir370: (TS09, RT-PCR) PMID:23399934
- Mki67: (TS10, immunohistochemistry) PMID:28839193; (TS11, immunohistochemistry) PMID:12032080
- Mpl: (TS10, RT-PCR) PMID:12393382; (TS09, RT-PCR) PMID:12393382
- Mrm3: (TS11, knock-in reporter); (TS09, knock-in reporter); 1 more
- Mrpl1: (TS09, RT-PCR) PMID:32987154
- Mrpl10: (TS09, RT-PCR) PMID:32987154
- Mrpl11: (TS09, RT-PCR) PMID:32987154
- Mrpl12: (TS09, RT-PCR) PMID:32987154
- Mrpl13: (TS09, RT-PCR) PMID:32987154
- Mrpl14: (TS09, RT-PCR) PMID:32987154
- Mrpl15: (TS09, RT-PCR) PMID:32987154
- Mrpl16: (TS09, RT-PCR) PMID:32987154
- Mrpl17: (TS09, RT-PCR); (TS09, RT-PCR) PMID:32987154
- Mrpl18 (mitochondrial ribosomal protein L18): (TS09, RT-PCR) PMID:32987154
- Mrpl19: (TS09, RT-PCR) PMID:32987154
- Mrpl2: (TS09, RT-PCR) PMID:32987154
- Mrpl20: (TS09, RT-PCR) PMID:32987154
- Mrpl21: (TS09, RT-PCR) PMID:32987154
- Mrpl22: (TS09, RT-PCR) PMID:32987154; (TS09, knock-in reporter) PMID:32376682; 5 more
- Mrpl23: (TS09, RT-PCR) PMID:32987154
- Mrpl24: (TS09, RT-PCR) PMID:32987154
- Mrpl27: (TS09, RT-PCR) PMID:32987154
- Mrpl28: (TS09, RT-PCR) PMID:32987154
- Mrpl3: (TS09, RT-PCR) PMID:32987154
- Mrpl30: (TS09, RT-PCR) PMID:32987154
- Mrpl32: (TS09, RT-PCR) PMID:32987154
- Mrpl33 (mitochondrial ribosomal protein L33): (TS09, RT-PCR) PMID:32987154
- Mrpl34: (TS09, RT-PCR) PMID:32987154
- Mrpl35: (TS09, RT-PCR) PMID:32987154
- Mrpl36: (TS09, RT-PCR) PMID:32987154
- Mrpl37: (TS09, RT-PCR) PMID:32987154
- Mrpl38 (mitochondrial ribosomal protein L38): (TS09, RT-PCR) PMID:32987154
- Mrpl39: (TS09, RT-PCR) PMID:32987154
- Mrpl4: (TS09, RT-PCR) PMID:32987154
- Mrpl40: (TS09, RT-PCR) PMID:32987154
- Mrpl41: (TS09, RT-PCR) PMID:32987154
- Mrpl42: (TS09, RT-PCR) PMID:32987154
- Mrpl43: (TS09, RT-PCR) PMID:32987154
- Mrpl44: (TS09, RT-PCR) PMID:32987154
- Mrpl45: (TS09, RT-PCR) PMID:32987154
- Mrpl46: (TS09, RT-PCR) PMID:32987154
- Mrpl47 (mitochondrial ribosomal protein L47): (TS09, RT-PCR) PMID:32987154
- Mrpl48: (TS09, RT-PCR) PMID:32987154
- Mrpl49: (TS09, RT-PCR) PMID:32987154
- Mrpl50: (TS09, RT-PCR) PMID:32987154
- Mrpl51: (TS09, RT-PCR) PMID:32987154
- Mrpl52: (TS09, RT-PCR) PMID:32987154
- Mrpl53: (TS09, RT-PCR) PMID:32987154
- Mrpl54: (TS09, RT-PCR) PMID:32987154
- Mrpl55: (TS09, RT-PCR) PMID:32987154
- Mrpl57: (TS09, RT-PCR) PMID:32987154
- Mrpl58: (TS09, RT-PCR) PMID:32987154
- Mrpl9: (TS09, RT-PCR) PMID:32987154
- Mrps10: (TS09, RT-PCR) PMID:32987154
- Mrps11: (TS09, RT-PCR) PMID:32987154
- Mrps12: (TS09, RT-PCR) PMID:32987154
- Mrps14: (TS09, RT-PCR) PMID:32987154
- Mrps15: (TS09, RT-PCR) PMID:32987154
- Mrps16: (TS09, RT-PCR) PMID:32987154
- Mrps17: (TS09, RT-PCR) PMID:32987154
- Mrps18a: (TS09, RT-PCR) PMID:32987154
- Mrps18b: (TS09, RT-PCR) PMID:32987154
- Mrps18c: (TS11, knock-in reporter); (TS11, knock-in reporter) PMID:32376682; 5 more
- Mrps2 (mitochondrial ribosomal protein S2): (TS09, RT-PCR) PMID:32987154
- Mrps21 (mitochondrial ribosomal protein S21): (TS09, RT-PCR) PMID:32987154
- Mrps22: (TS09, RT-PCR) PMID:32987154
- Mrps23: (TS09, RT-PCR) PMID:32987154
- Mrps24: (TS09, RT-PCR) PMID:32987154
- Mrps25: (TS09, RT-PCR) PMID:32987154; (TS09, knock-in reporter); 2 more
- Mrps26: (TS09, RT-PCR) PMID:32987154
- Mrps27 (mitochondrial ribosomal protein S27): (TS09, RT-PCR) PMID:32987154
- Mrps28: (TS09, RT-PCR) PMID:32987154
- Mrps30: (TS09, RT-PCR) PMID:32987154
- Mrps31: (TS09, RT-PCR) PMID:32987154
- Mrps33: (TS09, RT-PCR) PMID:32987154
- Mrps34: (TS09, RT-PCR) PMID:32987154
- Mrps35: (TS09, RT-PCR) PMID:32987154
- Mrps5: (TS09, RT-PCR) PMID:32987154
- Mrps6: (TS09, RT-PCR) PMID:32987154
- Mrps7: (TS09, RT-PCR) PMID:32987154
- Mrps9 (mitochondrial ribosomal protein S9): (TS09, RT-PCR) PMID:32987154
- Mt1: (TS04, RT-PCR) PMID:2019319
- Mt2: (TS04, RT-PCR) PMID:2019319
- Mtpap: (TS11, knock-in reporter); (TS13, knock-in reporter); 1 more
- Mttp (microsomal triglyceride transfer protein): (TS11, RNase protection) PMID:10553000; (TS11, RT-PCR) PMID:10553000
- Nanog: (TS04, RT-PCR) PMID:15108323; (TS09, RT-PCR) PMID:38593904
- Nfil3: (TS12, northern) PMID:19995955
- Nos2: (TS15, RT-PCR) PMID:9314587
- Notch1: (TS14, RNA in situ) PMID:17685488; (TS15, RNA in situ) PMID:17685488
- Osbpl3: (TS04, RT-PCR) PMID:23233200
- Otx2: (TS13, RT-PCR) PMID:9502734; (TS09, RT-PCR) PMID:15201223; 1 more
- Ovol2: (TS10, RNA in situ) PMID:26494787
- Pax5: (TS15, RNase protection) PMID:1283313
- Pax8: (TS19, RNase protection) PMID:8413205; (TS20, RNase protection) PMID:8413205; 2 more
- Pdpn: (TS10, RNA in situ) PMID:26494787
- Pecam1: (TS15, western) PMID:10329590
- Pgf: (TS15, RT-PCR) PMID:18583422; (TS13, RT-PCR) PMID:18583422; 1 more
- Phlda2: (TS19, northern) PMID:12141432; (TS12, RNA in situ) PMID:12141432
- Pknox2: (TS13, northern) PMID:12412021; (TS09, northern) PMID:12412021; 3 more
- Plac9: (TS13, northern) PMID:12758124; (TS09, northern) PMID:12758124; 4 more
- Plet1: (TS13, northern) PMID:15203209
- Pmpcb: (TS13, knock-in reporter); (TS11, knock-in reporter)
- Pold2: (TS13, knock-in reporter); (TS11, knock-in reporter)
- Polr1a: (TS13, knock-in reporter); (TS11, knock-in reporter); 1 more
- Pou5f1: (TS07, immunohistochemistry) PMID:37940010; (TS15, immunohistochemistry) PMID:37940010; 3 more
- Ppp1r15a: (TS13, northern) PMID:10921903
- Ppp1r35 (protein phosphatase 1, regulatory subunit 35): (TS11, knock-in reporter); (TS15, knock-in reporter); 1 more
- Prdm4: (TS09, RNA in situ) PMID:23918801
- Prl2c2: (TS13, RT-PCR) PMID:18583422; (TS11, RT-PCR) PMID:18583422; 1 more
- Prl3d1: (TS15, RT-PCR) PMID:18583422; (TS11, RT-PCR) PMID:18583422; 1 more
- Prss28: (TS09, northern) PMID:11425330
- Prss50 (serine protease 50): (TS09, RT-PCR) PMID:29842883; (TS17, western) PMID:29842883; 4 more
- Ptk7: (TS25, northern) PMID:15019986
- Rad1: (TS13, northern) PMID:10921903
- Ranbp2: (TS11, knock-in reporter); (TS09, knock-in reporter); 1 more
- Rhox5: (TS13, RT-PCR) PMID:9502734
- Rhox6: (TS24, northern) PMID:9511757; (TS13, northern) PMID:9511757; 8 more
- Runx2: (TS20, RT-PCR) PMID:11230154
- Sars1: (TS11, knock-in reporter); (TS09, knock-in reporter); 1 more
- Selenoh: (TS19, northern) PMID:17337453; (TS17, northern) PMID:17337453; 11 more
- Sema6d: (TS10, RNA in situ) PMID:26494787
- Setd1a (SET domain containing 1A): (TS11, RT-PCR) PMID:24550110; (TS07, RT-PCR) PMID:24550110; 2 more
- Setd1b: (TS09, RT-PCR) PMID:24550110; (TS11, RT-PCR) PMID:24550110; 2 more
- Slc34a2: (TS13, RT-PCR) PMID:19233126
- Slc34a3: (TS13, RT-PCR) PMID:19233126
- Slitrk5: (TS11, northern) PMID:14550773; (TS07, northern) PMID:14550773; 3 more
- Slitrk6: (TS13, northern) PMID:14550773; (TS15, northern) PMID:14550773; 3 more
- Smarca4: (TS17, RT-PCR) PMID:18206867
- Smarcc1: (TS17, RT-PCR) PMID:18206867
- Sptssa: (TS09, RT-PCR); (TS13, RT-PCR); 1 more
- Srsf2: (TS14, northern) PMID:11101696; (TS18, northern) PMID:11101696
- Strn3: (TS13, RT-PCR); (TS09, knock-in reporter); 4 more
- T: (TS09, RT-PCR) PMID:10529424; (TS09, RT-PCR); 2 more
- Taf13: (TS09, RT-PCR) PMID:38593904; (TS09, RT-PCR)
- Tasor: (TS13, RNA in situ) PMID:28839193
- Tcp1: (TS15, northern) PMID:1383093; (TS11, northern) PMID:1383093
- Tead4: (TS04, RT-PCR) PMID:18083014
- Tfap2e (transcription factor AP-2, epsilon): (TS11, RT-PCR) PMID:15305293
- Thpo: (TS10, RT-PCR) PMID:12393382; (TS09, RT-PCR) PMID:12393382
- Timm22 (translocase of inner mitochondrial membrane 22): (TS13, knock-in reporter); (TS09, knock-in reporter); 1 more
- Tmx2: (TS13, knock-in reporter); (TS09, knock-in reporter); 1 more
- Tnfrsf11b (tumor necrosis factor receptor superfamily, member 11b (osteoprotegerin)): (TS07, RT-PCR) PMID:9714833
- Tnfrsf23: (TS25, northern) PMID:12102730
- Tpk1: (TS09, RT-PCR); (TS11, RT-PCR); 1 more
- Trf (transferrin): (TS13, RT-PCR) PMID:9502734
- Trim28: (TS07, RNA in situ) PMID:10851139
- Trp53 (transformation related protein 53): (TS10, immunohistochemistry) PMID:28839193; (TS11, immunohistochemistry) PMID:37940010
- Trp63 (transformation related protein 63): (TS23, immunohistochemistry)
- Trpm6 (transient receptor potential cation channel, subfamily M, member 6): (TS11, northern) PMID:19692351; (TS15, northern) PMID:19692351; 1 more
- Tspyl2: (TS11, northern) PMID:12619135; (TS15, northern) PMID:12619135; 1 more
- Ttpa: (TS11, RNase protection) PMID:10553000; (TS11, RT-PCR) PMID:10553000
- Ube2m: (TS11, knock-in reporter); (TS09, RT-PCR); 4 more
- Usp22: (TS15, northern) PMID:16378762; (TS11, northern) PMID:16378762; 1 more
- Utf1: (TS10, RNA in situ) PMID:9524124
- Washc4: (TS11, RT-PCR); (TS09, RT-PCR)
- Wnt3: (TS09, RNA in situ) PMID:22698281
- Ylpm1 (YLP motif containing 1): (TS09, knock-in reporter); (TS11, knock-in reporter); 1 more
- Zdbf2linc: (TS07, RT-PCR) PMID:23764515
- Zscan10: (TS15, northern) PMID:17628018; (TS07, northern) PMID:17628018; 8 more
